# aspartate kinase activity

Organism: Arabidopsis thaliana
Source: Gene Ontology annotations
Aspect: molecular function
Evidence codes: EXP inferred from experiment; IBA biological aspect of ancestor; IDA direct assay; IEA electronic annotation; ISS sequence or structural similarity

Catalysis of the reaction: L-aspartate + ATP = 4-phospho-L-aspartate + ADP + H+.

Genes annotated directly (5):
- AK-HSDH I (aspartate kinase-homoserine dehydrogenase i): enables, IDA PMID:16216875; IEA
- AK-HSDH II (aspartate kinase-homoserine dehydrogenase ii): enables, EXP PMID:11812230; IDA PMID:16216875; IEA
- CARAB-AK-LYS (Aspartate kinase family protein): enables, IEA; IBA
- AK-LYS1 (aspartate kinase 1): enables, IEA; IBA; ISS PMID:9207839
- AK3 (aspartate kinase 3): enables, IEA; IBA

Identifier: GO:0004072
Parent terms: is a phosphotransferase activity, carboxyl group as acceptor; is a amino acid kinase activity
